# regulation of intrinsic apoptotic signaling pathway by p53 class mediator

Organism: Danio rerio
Source: Gene Ontology annotations
Aspect: biological process
Evidence codes: IGI genetic interaction; IMP mutant phenotype

Any process that modulates the frequency, rate or extent of intrinsic apoptotic signaling pathway by p53 class mediator.

Genes annotated directly (3):
- sart3 (spliceosome associated factor 3, U4/U6 recycling protein): acts upstream of or within, IGI with ZFIN:ZDB-GENO-230626-10, ZFIN:ZDB-MRPHLNO-070126-7 PMID:34611130; IMP PMID:34611130
- nup62l (nucleoporin 62 like): acts upstream of or within, IMP PMID:31492028
- tp53 (tumor protein p53): acts upstream of or within, IGI with ZFIN:ZDB-GENO-230626-10, ZFIN:ZDB-MRPHLNO-070126-7 PMID:34611130

Further genes annotated to more specific terms (7):
bcl6aa, bcor, mdm2, rnf2, topbp1, vax1, vax2

Identifier: GO:1902253
Synonyms: regulation of intrinsic apoptotic signaling pathway by signal transduction by p53 class mediator
Parent terms: is a regulation of signal transduction by p53 class mediator; is a regulation of intrinsic apoptotic signaling pathway
Regulates: regulates intrinsic apoptotic signaling pathway by p53 class mediator
Child terms with annotated genes: regulation of intrinsic apoptotic signaling pathway in response to DNA damage by p53 class mediator (1); negative regulation of intrinsic apoptotic signaling pathway by p53 class mediator (6)
